Set: purine ribonucleoside triphosphate binding (GO:0035639)
Species: Danio rerio
Database: FishEnrichr library GO Molecular Function 2018
Set type: genes annotated to a Gene Ontology molecular function

Genes (191):
arl3b, stk17b, si:dkey-1c7, stk17al, p2rx4a, tuba8l2, rhoq, si:ch211-114n24, arl4cb, si:ch73-199e17, rhogb, hspa5, zgc:172131, stk17a, rem2, hspa9, rac2, tubb5, rrad, gnl3, si:ch1073-165f9, arl4d, LOC571124, arf3b, LOC100148237,
si:ch211-133l11, rac1b, tuba2, zgc:77650, tuba1c, gch1, pgk1, abce1, rhobtb2a, sik3, arf3a, tuba7l, cftr, rtel1, arf1, lsg1, arl11, dapk2b, si:ch211-254c8, si:ch73-308m11, si:dkey-185m8, gem, zgc:113625, si:ch211-113e8, acvr1l,
si:dkey-73p2, rhoac, irgf1, tuba1b, rhoca, si:dkey-175d9, dapk3, si:dkey-187j14, arl8, rhobtb2b, pebp1, tubb4ba, rhobtb1, rhot1a, csnk1a1, rhogc, cdc42l2, arl5a, rnd1b, rhov, si:ch211-139n6, rac1l, arl5c, si:dkey-88j15, arf6a,
LOC100537765, cdc42, sec14l8, si:dkeyp-69e1, si:dkey-263f15, hsp90aa1, irge4, zgc:172091, rhoh, tuba1a, atp2a1, dapk1, LOC101882698, zgc:65894, rhoub, tuba8l4, p2rx5, zgc:172090, fgfr4, hsp70, ran, rnd3a, bms1, tubg1, rnd3b,
rac3b, si:dkey-6b12, pip5k1aa, tsr1, fbh1, zgc:194443, arl6, zgc:110286, arl14, LOC108179126, zgc:152658, hsc70, rhoaa, trim23, LOC100149227, si:ch211-280c16, si:dkey-120c6, rnd1a, dapk2a, cars1, zgc:195075, arf2a, LOC571582, hspa13, rhof,
zgc:136870, rhoab, clpxa, arf4a, zgc:171452, LOC100334176, si:dkeyp-67a8, pim2, cars2, LOC100148249, hspa14, rhogd, arl4aa, rhot2, arl4ca, zgc:165583, clpxb, si:ch211-214j24, si:dkey-110g7, si:dkey-23k10, si:dkey-4p15, tubb6, pi4k2a, tubb2, rhoj,
arf4b, LOC799889, tubb4bl, LOC571092, LOC108179182, tuba4l, si:ch211-199o1, rac1a, tubd1, recql4, zgc:153642, msh6, arl4ab, arf2b, rem1, rhoga, cdc42l, irgf3, tuba8l3, zgc:152753, rhot1b, arl1, rhoua, tubb1, msh2,
tubb4bb, zgc:113442, rnd2, gch2, si:dkey-30g5, rhocb, tuba5, hsp70l, irge3, blm, LOC100149190, tube1, hspa8, si:dkey-125e8, rac3a, zgc:158417
